Organism: Homo sapiens
Source: DSigDB
Evidence: PubChem bioassay activity

Targets (13):
- HTR2B (5-hydroxytryptamine receptor 2B)
- MAPT (microtubule associated protein tau)
- CYP2C19 (cytochrome P450 family 2 subfamily C member 19): Potency 2.5119 uM
- HTR2C (5-hydroxytryptamine receptor 2C)
- HTR1A (5-hydroxytryptamine receptor 1A)
- DRD1 (dopamine receptor D1): Potency 5.6234 uM
- HTR1D (5-hydroxytryptamine receptor 1D)
- HTR5A (5-hydroxytryptamine receptor 5A)
- EHMT2 (euchromatic histone lysine methyltransferase 2): Potency 0.7943 uM
- HTR7 (5-hydroxytryptamine receptor 7)
- CYP2C9 (cytochrome P450 family 2 subfamily C member 9): Potency 3.9811 uM
- HTR2A (5-hydroxytryptamine receptor 2A)
- HTR1B (5-hydroxytryptamine receptor 1B)

Compound: Ketanserin
